BRCA1-A complex
Rattus norvegicus, Gene Ontology annotations

A protein complex that contains the BRCA1-BARD1 heterodimer, RAP80/UIMC1, BRCC3/BRCC36, BRE/BRCC45, FAM175A/CCDC98/Abraxas and MERIT40/NBA1, and specifically recognizes and binds K63-linked polyubiquitin chains present on histone H2A and H2AX at DNA damage sites.

Identifier: GO:0070531
Parent terms: is a nuclear protein-containing complex
Aspect: cellular component
Evidence codes: IBA biological aspect of ancestor; IEA electronic annotation; ISO sequence orthology; ISS sequence or structural similarity

Genes annotated directly (4):
- Brcc3dc (BRCA1/BRCA2-containing complex, subunit 3, domain containing): part of, IEA; IBA
- Bard1 (BRCA1 associated RING domain 1): part of, ISO
- Brca1 (BRCA1, DNA repair associated): part of, IBA; ISO
- Abraxas1 (abraxas 1, BRCA1 A complex subunit): part of, ISS; ISO

Genes annotated directly: part of, IEA; ISS; IBA; ISO (4):
- Brcc3 (BRCA1/BRCA2-containing complex subunit 3)
- Uimc1 (ubiquitin interaction motif containing 1)
- Babam2 (BRISC and BRCA1 A complex member 2)
- Babam1 (BRISC and BRCA1 A complex member 1)
